Organism: Canis lupus familiaris
Source: Gene Ontology annotations
Aspect: biological process
Evidence codes: IEA electronic annotation

Genes annotated directly (2):
- MIF (macrophage migration inhibitory factor): involved in, IEA
- C5 (complement C5): involved in, IEA

GO term: negative regulation of macrophage chemotaxis
Any process that decreases the rate, frequency or extent of macrophage chemotaxis. Macrophage chemotaxis is the movement of a macrophage in response to an external stimulus.
Identifier: GO:0010760
Parent terms: is a negative regulation of leukocyte chemotaxis; is a regulation of macrophage chemotaxis; is a negative regulation of macrophage migration
Regulates: negatively regulates macrophage chemotaxis
